Curated Gene Ontology annotations of one organism
Evidence codes: ISS sequence or structural similarity

melanosome organization (biological process, GO:0032438)
- APOE (Apolipoprotein E): involved in, ISS

cytoplasm (cellular component, GO:0005737)
- SRY (Sex-determining region Y protein): located in, ISS

extracellular exosome (cellular component, GO:0070062)
- APOE: located in, ISS

extracellular region (cellular component, GO:0005576)
- APOC1 (Apolipoprotein C-I): located in, ISS
- APOE: located in, ISS

extracellular vesicle (cellular component, GO:1903561)
- APOE: located in, ISS

mitochondrial inner membrane (cellular component, GO:0005743)
- MT-CYB (Cytochrome b): located in, ISS

multivesicular body, internal vesicle (cellular component, GO:0097487)
- APOE: located in, ISS

nuclear speck (cellular component, GO:0016607)
- SRY: located in, ISS

nucleus (cellular component, GO:0005634)
- SRY: located in, ISS

Organism: Arctocephalus gazella
